Set: Cerebellar Decompression Injury
Species: Homo sapiens
Database: Harmonizome dataset DisGeNET Gene-Disease Associations
Link: https://www.disgenet.org/browser/0/1/0/C0344191
Set type: disease
Association: gene-disease associations curated from genetic association studies
Measurement: genetic association by data aggregation from genome-wide association and other genetic association studies

Genes (13):
- CD48 (CD48 molecule)
- ENOSF1 (enolase superfamily member 1)
- F3 (coagulation factor III, tissue factor)
- FGF2 (fibroblast growth factor 2)
- HSD17B6 (hydroxysteroid 17-beta dehydrogenase 6)
- MAS1 (MAS1 proto-oncogene, G protein-coupled receptor)
- MECP2 (methyl-CpG binding protein 2)
- MLC1 (modulator of VRAC current 1)
- RECQL4 (RecQ like helicase 4)
- SGSM3 (small G protein signaling modulator 3)
- TWIST1 (twist family bHLH transcription factor 1)
- TXNRD1 (thioredoxin reductase 1)
- ZNF35 (zinc finger protein 35)
